Transcription factor: ZNF648 (zinc finger protein 648)
Species: Homo sapiens
Database: ChEA3 tissue library, endocrine glands
Content: genes co-expressed with the factor in samples of this tissue

Co-expressed genes (300):
H1-6, MAPKAPK5P1, OR4N4, OR4G11P, RP11-983G14.5, OR2H2, KLF18, UBE2V1P12, CTD-2287O16.3, RP11-955H22.4, NBPF21P, C11orf87, RP11-669M2.2, AMTN, AC171558.2, RP11-651J20.1, RP11-299H22.3, NLRP10, CEBPB, RP11-81B23.1, OR4Q1P, RP11-193H5.2, IL20, PYDC2, AC073109.2,
LONRF2P1, RP11-299H22.4, AC023347.2, MAGEB1, CARD18, MMP3, RFPL4A, RP11-294C11.7, SGCZ, COLEC10, CYP4F27P, KLHL21, ALX1, RP11-618P13.1, PCNAP1, NF1P11, MSANTD2P1, GOLGA2P11, RP11-95M15.2, RP5-1049G16.4, TFF2, GTF2IP6, OR4G4P, SPANXB1, TP53TG5,
AC091813.2, RP11-713C19.1, TSC22D2, ARL6IP1P3, TARDBPP1, OR11J5P, RP11-697E23.1, TMCC1P1, RP11-341G5.2, MAPK6P2, MAGEC3, ZNF280A, TNRC18P1, SPANXD, LINC00431, ZNF335, RP11-78F17.3, POTEM, DKK1, DKKL1P1, HCG4B, CTD-2026D23.1, SPATA16, GADD45B, CRY1,
RP11-294C11.8, KLF7P1, OR4N3P, HAUS6P2, OR4F17, OR5B12, OR4H6P, KRT34, IL13RA2, ANO3, SPANXC, CLDN14, RP1-92C4.1, FOLR3, ARL14EPL, RP11-294C11.11, MCTP1, SQSTM1, ST13P12, AC171558.1, OR4F15, NR1D1, VENTXP5, PSMB3P2, PDE7B,
CSN1S1, OR51J1, GNPDA1, PTPRR, RPL7P18, RP11-644F5.15, RP11-294C11.1, CTD-2083E4.5, CALCR, HOXD1, CEACAMP10, RP1-232L22__B.1, CEP295NL, SPMIP9, CSF2, RP6-99M1.1, CREBRF, MAFG, RP11-294C11.3, RP11-39H3.1, GRXCR1, AC171558.3, CCDC144NL, OR11J2P, BACH1,
TRIML2, RPS3P2, CTD-2010I16.1, DOK5, RP5-1100H13.3, CTD-2272G21.3, RNF103, AC127383.1, NCOA3, RMND5A, AC073135.3, NF1P7, RNASEH1P1, RP11-200A13.3, LVRN, SP4, AC093616.4, GPR150, GABRQ, DUSP1, DDX43P1, DEFB1, QTRT1P1, NAA11, RNF103-CHMP3,
CNNM4, TMPRSS11F, RNASEH1P2, ZBTB43, SPRY4, CEACAMP4, NIPAL4, OR10J4, TACR3, AC133644.3, BMS1P13, MID1, RP11-107K17.2, TEKT4, FOXL1, TNFSF9, MPP3, CEACAMP8, MMP1, ACTR3BP4, CEACAMP7, NR1D2, CCT5P1, IRS2, RP11-294C11.10,
RP11-334E6.4, TSPYL6, RP11-69H14.9, PRPF19P1, CTAG2, RP11-536C10.14, OR4C5, NAP1L4P1, STATH, ANAPC10P1, RPS19P6, CYP4A22, TRIML1, LHX1, ZNF299P, S1PR3, ATG2A, AC009091.1, EPG5, MYCT1, CYCSP38, TRIM53BP, POU3F1, RPL21P133, FOXC2,
FOXD1, CSAG3, MYEOV, RRAGC, ITPRIP, ADORA2B, PALM2AKAP2, RPS20P15, CTD-2501B8.1, NGF, SMCR8, AC139712.2, RP11-681N23.1, OR51M1, SETP6, OR52N1, RP4-609E1.2, ZNF519P3, RP11-200A13.1, HEXA, FNIP1, RP11-294C11.9, CDK5R1, KLF7, ZKSCAN7P1,
AC002075.3, RP11-278I4.1, SPATA25, OR51B2, CASP5, RBMXL3, DPP3P1, GXYLT1P6, CPA4, PDSS1P2, OR5V1, PLPP4, VGLL3, CSN2, OR7E100P, OR4K6P, RP11-480O10.2, HIVEP1, CCDC34P1, STX3, CSN3, OR4F14P, HLA-V, PSG6, HNRNPA3P9,
AC068491.3, KIR2DS1, SLC6A15, RP11-983G14.2, OR2T1, GHC-1077H7.2, RAB3B, PSG11, RP3-343K2.4, OR56A3, SOX5P1, AL356585.1, AL356585.2, DEFB129, AC004945.1, RP11-288C17.1, PRNP, MTCO3P31, BCLAF1P1, RP11-271K11.1, PSG7, OR10J6P, MAT2A, RP11-477G18.2, B3GALNT2P1,
OR51B8P, RIOK3P1, AC005336.4, RP5-930J4.5, SYS1, RND3, RPS20P35, RP11-123C21.3, RP11-328C8.2, KRTAP9-4, BAIAP2, IL11, DAO, KRABD5P1, RP11-344E13.1, OR51B3P, GPR148, CTD-2533G20.1, YOD1, SLC4A10, TMEM207, OACYLP, IQCJ-SCHIP1, HOXC12, CDC42P5
